Organism: Rattus norvegicus
Source: Alliance of Genome Resources disease annotations
Evidence codes: IEA electronic annotation

Associated genes (1):
- Bfsp2 (beaded filament structural protein 2): implicated via orthology, IEA based on BFSP2 (Hsa)

Disease: cataract 12 multiple types
A cataract that has material basis in heterozygous mutation in the gene encoding beaded filament structural protein-2 (BFSP2) on chromosome 3q22.
Identifier: DOID:0110239
Synonyms: autosomal dominant cataract, multiple types 1; BFSP2-RELATED CONDITION; CTRCT12
Parent terms: is a autosomal dominant disease; is a cataract
